Organism: Rattus norvegicus
Source: Gene Ontology annotations
Aspect: molecular function
Evidence codes: IBA biological aspect of ancestor; ISO sequence orthology

Genes annotated directly (2):
- Mas1: enables, IBA; ISO
- Mas1l: enables, IBA

Further genes annotated to more specific terms (5):
Agtr1a, Agtr1b, Agtr2, Agtrap, Dear

GO term: angiotensin receptor activity
Combining with angiotensin to initiate a change in cell activity.
Identifier: GO:0001595
Parent terms: is a G protein-coupled peptide receptor activity
Child terms with annotated genes: angiotensin type I receptor activity (2); angiotensin type II receptor activity (5)
